Organism: Mus musculus
Source: Mouse Genome Informatics, Mammalian Phenotype annotations of single-gene genotypes

Genes whose perturbation gives this phenotype (40):
- Pdzd7 (PDZ domain containing 7): Pdzd7<tm1a(EUCOMM)Wtsi>/Pdzd7<tm1a(EUCOMM)Wtsi> PMID:24334608
- Eps8l2 (EPS8-like 2): Eps8l2<tm1Wma>/Eps8l2<tm1Wma> PMID:23918390
- Cachd1 (cache domain containing 1): Cachd1<em1Kjn>/Cachd1<em1Kjn> PMID:34388681
- Smpx (small muscle protein, X-linked): Smpx<em1Jgao>/Y PMID:34722533; Smpx<em2Jgao>/Y PMID:34722533
- Rpl38 (ribosomal protein L38): Rpl38<Ts>/Rpl38<+> PMID:21062742
- Clrn2 (clarin 2): Clrn2<mpc169H>/Clrn2<mpc169H> PMID:31448880
- Gas2 (growth arrest specific 2): Gas2<tm1a(EUCOMM)Hmgu>/Gas2<tm1a(EUCOMM)Hmgu> PMID:33964205
- Coch (cochlin): Coch<tm1Mrtn>/Coch<tm1Mrtn> PMID:18697796
- Cep78 (centrosomal protein 78): Cep78<em2Gpt>/Cep78<em2Gpt> PMID:36206347
- Tmem63b (transmembrane protein 63b): Tmem63b<em1Yss>/Tmem63b<em1Yss> PMID:32375046
- Whrn (whirlin): Whrn<tm1b(EUCOMM)Wtsi>/Whrn<tm1b(EUCOMM)Wtsi> PMID:27117407
- Scarb2 (scavenger receptor class B, member 2): Scarb2<tm1Psa>/Scarb2<tm1Psa> PMID:16901941
- Elmod3 (ELMO/CED-12 domain containing 3): Elmod3<em1Jili>/Elmod3<em1Jili> PMID:31628468
- Tectb (tectorin beta): Tectb<tm1Gpr>/Tectb<tm1Gpr> PMID:17220887
- Marveld2 (MARVEL (membrane-associating) domain containing 2): Marveld2<tm1.1Sria>/Marveld2<tm1.1Sria> PMID:23979167; Marveld2<tm1Sats>/Marveld2<tm1Sats> PMID:26677943
- Ush2a (usherin): Ush2a<tm1Tili>/Ush2a<tm1Tili> PMID:17360538
- Wbp2 (WW domain binding protein 2): Wbp2<tm2a(EUCOMM)Wtsi>/Wbp2<tm2a(EUCOMM)Wtsi> PMID:26881968
- Gabrb2 (gamma-aminobutyric acid type A receptor subunit beta 2): Gabrb2<tm1.1Twr>/Gabrb2<tm1.1Twr> PMID:17021187
- Lmna (lamin A): Lmna<Dhe>/Lmna<+> PMID:22819531
- Cobl (cordon-bleu WH2 repeat): Cobl<tm1.1Bqu>/Cobl<tm1.1Bqu> PMID:30157434
- Hgf (hepatocyte growth factor): Hgf<tm1Tbf>/Hgf<tm1Tbf> PMID:32152201
- Slc19a2 (solute carrier family 19 (thiamine transporter), member 2): Slc19a2<tm1Ejn>/Slc19a2<tm1Ejn> PMID:16642288
- Chrna9 (cholinergic receptor, nicotinic, alpha polypeptide 9): Chrna9<tm1Bedv>/Chrna9<tm1Bedv> PMID:10402196; Chrna9<tm1Elgo>/Chrna9<tm1Elgo> PMID:19166271; Chrna9<tm1Elgo>/Chrna9<+> PMID:19166271
- Chrna10 (cholinergic receptor, nicotinic, alpha polypeptide 10): Chrna10<tm1Jbou>/Chrna10<tm1Jbou> PMID:18077337
- Ucn (urocortin): Ucn<tm1Klee>/Ucn<tm1Klee> PMID:12091910
- Srrm4 (serine/arginine repetitive matrix 4): Srrm4<bv>/Srrm4<bv> PMID:16730938
- Grid1 (glutamate receptor, ionotropic, delta 1): Grid1<tm1Jnz>/Grid1<tm1Jnz> PMID:17438141
- Tecta (tectorin alpha): Tecta<tm1.1Ogha>/Tecta<+> PMID:20142329
- Gabra5 (gamma-aminobutyric acid type A receptor subunit alpha 5): Gabra5<tm1Twr>/Gabra5<tm1Twr> PMID:17021187
- Atp2b2 (ATPase, Ca++ transporting, plasma membrane 2): Atp2b2<dfw>/Atp2b2<+> PMID:11124466
- Cdh23 (cadherin related 23 (otocadherin)): Cdh23<12J>/Cdh23<12J> PMID:20644563; Cdh23<12J>/Cdh23<12J> PMID:22326520
- Slc26a5 (solute carrier family 26, member 5): Slc26a5<tm1Jnz>/Slc26a5<tm1Jnz> PMID:12239568; Slc26a5<tm1Jnz>/Slc26a5<+> PMID:12239568
- Cacna1d (calcium channel, voltage-dependent, L type, alpha 1D subunit): Cacna1d<tm1Jst>/Cacna1d<tm1Jst> PMID:17074442
- Grxcr2 (glutaredoxin, cysteine rich 2): Grxcr2<tm1.1Dck>/Grxcr2<tm1.1Dck> PMID:30157177
- Ercc1 (excision repair cross-complementing rodent repair deficiency, complementation group 1): Ercc1<tm1Jhjh>/Ercc1<tm2Jhjh> PMID:22257940
- Eya4 (EYA transcriptional coactivator and phosphatase 4): Eya4<tm1Jse>/Eya4<tm1Jse> PMID:18219393
- Atoh1 (atonal bHLH transcription factor 1): Atoh1<trhl>/Atoh1<trhl> PMID:24265785
- Cldn11 (claudin 11): Cldn11<tm1Ral>/Cldn11<tm1Ral> PMID:15306639
- Ocm (oncomodulin): Ocm<tm1.1Ddsi>/Ocm<tm1.1Ddsi> PMID:26843644
- Chd7 (chromodomain helicase DNA binding protein 7): Chd7<Ome>/Chd7<+> PMID:22539951

Further genes annotated to more specific terms (43):
- Pou1f1 (POU domain, class 1, transcription factor 1)
- Baiap2l2 (BAI1-associated protein 2-like 2)
- Mkks (McKusick-Kaufman syndrome)
- Kcnq1 (potassium voltage-gated channel, subfamily Q, member 1)
- Loxhd1 (lipoxygenase homology domains 1)
- Tnfrsf11b (tumor necrosis factor receptor superfamily, member 11b (osteoprotegerin))
- Ercc6 (excision repair cross-complementing rodent repair deficiency, complementation group 6)
- Cdkn2d (cyclin dependent kinase inhibitor 2D)
- Strc (stereocilin)
- Kcnma1 (potassium large conductance calcium-activated channel, subfamily M, alpha member 1)
- Wfs1 (wolframin ER transmembrane glycoprotein)
- Kcnq4 (potassium voltage-gated channel, subfamily Q, member 4)
- Myo7a (myosin VIIA)
- Gata3 (GATA binding protein 3)
- Thrb (thyroid hormone receptor beta)
- Osbpl2 (oxysterol binding protein-like 2)
- Lrig1 (leucine-rich repeats and immunoglobulin-like domains 1)
- Fscn2 (fascin actin-bundling protein 2)
- Alg10 (ALG10 alpha-1,2-glucosyltransferase)
- Tshr (thyroid stimulating hormone receptor)
- Gabrb3 (GABRB3, gamma-aminobutyric acid type A receptor subunit beta 3)
- Cdc14a (CDC14 cell division cycle 14A)
- Ildr1 (immunoglobulin-like domain containing receptor 1)
- Cib2 (calcium and integrin binding family member 2)
- Ercc8 (excision repaiross-complementing rodent repair deficiency, complementation group 8)
- Sobp (sine oculis binding protein)
- Ntrk2 (neurotrophic tyrosine kinase, receptor, type 2)
- Adgrv1 (adhesion G protein-coupled receptor V1)
- Tmprss3 (transmembrane protease, serine 3)
- Ror1 (receptor tyrosine kinase-like orphan receptor 1)
- Usp53 (ubiquitin specific peptidase 53)
- Pknox2 (Pbx/knotted 1 homeobox 2)
- Myo15a (myosin XVA)
- Psap (prosaposin)
- Ush1g (USH1 protein network component sans)
- Tmtc4 (transmembrane and tetratricopeptide repeat containing 4)
- Tomt (transmembrane O-methyltransferase)
- Pcdh15 (protocadherin 15)
- S1pr2 (sphingosine-1-phosphate receptor 2)
- Ceacam16 (CEA cell adhesion molecule 16)
- Casp3 (caspase 3)
- Clrn1 (clarin 1)
- Ripor2 (RHO family interacting cell polarization regulator 2)

Phenotype: abnormal distortion product otoacoustic emission
any abnormality in the sound produced by the cochlea in response to stimulation with 2 simultaneous tones of different frequencies; this measurement is particularly useful in assessing the functional state of OHCs
Identifier: MP:0004736
Synonyms: abnormal DPOAE(s)
Parent terms: is a abnormal otoacoustic response
Child terms with annotated genes: absent distortion product otoacoustic emissions (39); abnormal distortion product otoacoustic emission threshold (13); abnormal distortion product otoacoustic emission amplitude (9)
